GO term: Ras palmitoyltransferase activity
Species: Rattus norvegicus
Database: Gene Ontology annotations
Description: Catalysis of the reaction: palmitoyl-CoA + protein-cysteine = S-palmitoyl protein + CoA, specific for Ras proteins.
Identifier: GO:0043849
Synonyms: Ras protein acyltransferase activity
Parent terms: is a protein-cysteine S-palmitoyltransferase activity
Aspect: molecular function
Evidence codes: ISO sequence orthology

Genes annotated directly (1):
- Zdhhc9 (zDHHC palmitoyltransferase 9): enables, ISO
